Set: PMC9236773-7900785.f1.docx-0-PPARG PPARG
Species: Homo sapiens
Database: Enrichr library Rummagene transcription factors
Study: PMC9236773
Set type: gene sets mined from supplementary tables of open-access papers
Resource: https://rummagene.com/

Genes (46):
MNDA, PPM1B, PQBP1, PRKCD, PRKDC, PRNP, PSMB8, PTAFR, PTPN1, PTPN11, PTPN2, PTPN22, PTPN6, PTPRS, PYCARD, PYHIN1, RAB20, RAB43, RAB7B, RARA, RASGRP1, REL, RELA, RELB, RIOK3,
RIPK2, RIPK3, RNASEL, RNF125, RNF135, RNF216, RNF26, RO60, RPL13A, RPS6KB1, RSAD2, SAMHD1, SASH3, SCGB1A1, SCRIB, SETD2, SHFL, SHMT2, SIRPA, SLAMF6, SLC11A1
